Organism: Homo sapiens
Source: Rat Genome Database disease ontology annotations
Evidence codes: IAGP association of genotype and phenotype

Genes annotated directly (1):
- PHOX2B (paired like homeobox 2B): IAGP from ClinVar; IAGP from OMIM; IAGP from ClinVar PMID:12640453; 7 more

Disease: Neuroblastoma 2
Identifier: DOID:9001305
Synonyms: NBLST2
Parent terms: is a neuroblastoma
